Myeloproliferative Neoplasms
Homo sapiens, miEAA, HMDD precursor

microRNAs (13):
hsa-mir-125a, hsa-mir-15a, hsa-mir-375, hsa-mir-146b, hsa-mir-15b, hsa-mir-10a, hsa-mir-126, hsa-mir-17, hsa-mir-150, hsa-mir-433, hsa-mir-20a, hsa-mir-155, hsa-mir-143
